Organism: Mus musculus
Source: Alliance of Genome Resources curated wild-type expression
Aspect: anatomical structure

Genes expressed here (46):
- Prom1 (prominin 1): (TS21, immunohistochemistry) PMID:39798644
- Mir709 (microRNA 709): (TS20, RT-PCR) PMID:19470377; (TS21, RT-PCR) PMID:19470377
- Sox11 (SRY (sex determining region Y)-box 11): (TS21, immunohistochemistry) PMID:19303107
- Mir674 (microRNA 674): (TS20, RT-PCR) PMID:19470377; (TS21, RT-PCR) PMID:19470377
- Aldh1a2 (aldehyde dehydrogenase family 1, subfamily A2): (TS21, RNA in situ)
- Six1 (sine oculis-related homeobox 1): (TS21, immunohistochemistry) PMID:39798644
- Cyp51 (cytochrome P450, family 51): (TS20, RNA in situ)
- Synm (synemin, intermediate filament protein): (TS21, immunohistochemistry) PMID:15265691
- Wnt5a (WNT family member 5A): (TS21, RNA in situ)
- Mir202 (microRNA 202): (TS21, RT-PCR) PMID:19470377; (TS20, RT-PCR) PMID:19470377
- Hoxa13 (homeobox A13): (TS21, RNA in situ)
- Etv4 (ets variant 4): (TS21, RNA in situ)
- Ets1 (Ets proto-oncogene 1, transcription factor): (TS21, RNA in situ)
- Neo1 (neogenin): (TS21, RNA in situ) PMID:9441666
- Ptch1 (patched 1): (TS21, RNA in situ); (TS20, RNA in situ)
- Ints10 (integrator complex subunit 10): (TS20, RNA in situ)
- Pkd2 (polycystin 2, transient receptor potential cation channel): (TS21, RNA in situ) PMID:10781953
- Col3a1 (collagen, type III, alpha 1): (TS21, RNA in situ)
- Hoxd13 (homeobox D13): (TS21, RNA in situ)
- Prickle2 (prickle planar cell polarity protein 2): (TS21, RNA in situ)
- Prrx1 (paired related homeobox 1): (TS21, RNA in situ)
- Rhoa (ras homolog family member A): (TS20, RNA in situ)
- Elk3 (ETS transcription factor ELK3): (TS21, RNA in situ)
- Id1 (inhibitor of DNA binding 1, HLH protein): (TS21, RNA in situ)
- Klf4 (Kruppel-like transcription factor 4 (gut)): (TS21, immunohistochemistry) PMID:39798644
- Lix1l (Lix1-like): (TS21, RNA in situ)
- Dsg2 (desmoglein 2): (TS21, RNA in situ)
- Sema5a (sema domain, seven thrombospondin repeats (type 1 and type 1-like), transmembrane domain (TM) and short cytoplasmic domain, (semaphorin) 5A): (TS21, RNA in situ)
- Acta2 (actin alpha 2, smooth muscle, aorta): (TS21, immunohistochemistry)
- Hoxa10 (homeobox A10): (TS21, RNA in situ)
- Pitx2 (paired-like homeodomain transcription factor 2): (TS21, RNA in situ) PMID:39798644
- Robo2 (roundabout guidance receptor 2): (TS21, immunohistochemistry) PMID:32562756
- Mir137 (microRNA 137): (TS20, RT-PCR) PMID:19470377; (TS21, RT-PCR) PMID:19470377
- Mdk (midkine): (TS21, immunohistochemistry) PMID:19303107
- Gfra1 (glial cell line derived neurotrophic factor family receptor alpha 1): (TS21, RNA in situ)
- Mir503 (microRNA 503): (TS21, RT-PCR) PMID:19470377; (TS20, RT-PCR) PMID:19470377
- Bmp4 (bone morphogenetic protein 4): (TS21, RNA in situ)
- Hmga2 (high mobility group AT-hook 2): (TS21, immunohistochemistry) PMID:19303107
- Peg3 (paternally expressed 3): (TS21, RNA in situ)
- Bmp5 (bone morphogenetic protein 5): (TS21, RNA in situ) PMID:7958439
- Foxk1 (forkhead box K1): (TS21, RNA in situ)
- Rarb (retinoic acid receptor, beta): (TS21, RNA in situ)
- Wnt2 (WNT family member 2): (TS21, RNA in situ) PMID:39798644
- Meis1 (Meis homeobox 1): (TS21, RNA in situ)
- Hoxd12 (homeobox D12): (TS21, RNA in situ)
- Myl9 (myosin, light polypeptide 9, regulatory): (TS21, RNA in situ)

Further genes annotated to more specific terms (3):
- Gli1 (GLI-Kruppel family member GLI1)
- Srf (serum response factor)
- Tgfb1 (transforming growth factor, beta 1)

Structure: mesenchymal layer of primitive bladder
The mesenchymal layer of primitive bladder (mpbl) (syn: primitive bladder mesenchyme) (TS:19-TS:21) is the mesenchyme surrounding the urothelium of primitive bladder. At TS:19-TS:20, expresses Ptch1 and Gli1. From TS:21, contains smooth muscle cells. The mesenchyme of primitive bladder (and later the bladder) is radially patterned due to differentiation of mesenchymal cells into smooth muscle cells. The layers are defined by their location, differing gene expression profiles and proliferation rates.  From TS:20-TS:21 it is divided into inner mesenchyme of primitive bladder (TS:20-TS:21) and outer mesenchyme of primitive bladder (TS:20-TS:21).
Identifier: EMAPA:30876
Parent terms: is a mesenchyme of urogenital sinus; part of primitive bladder
Child terms with annotated genes: inner mesenchymal layer of primitive bladder (5)
